Organism: Homo sapiens
Source: Harmonizome dataset GO Biological Process Annotations
Set type: biological process
Association: gene-biological process associations from curated gene annotations
Measurement: association by literature curation

Genes (15):
BAX, CTNNA1, DAPK3, FAS, HTRA2, INHBA, JAK3, NF1, PPP1CA, PPP2R1A, PPP2R1B, RET, SRPX, TGFB2, WWOX

Set: positive regulation of extrinsic apoptotic signaling pathway in absence of ligand
Any process that activates or increases the frequency, rate or extent of extrinsic apoptotic signaling pathway in absence of ligand. (Gene Ontology, GO_2001241)
Link: http://amigo.geneontology.org/amigo/term/GO:2001241
